# inhibitory synapse

Organism: Xenopus laevis
Source: Gene Ontology annotations
Aspect: cellular component
Evidence codes: IEA electronic annotation

A synapse in which an action potential in the presynaptic cell reduces the probability of an action potential occurring in the postsynaptic cell.

Genes annotated directly (1):
- slc32a1.S (solute carrier family 32 member 1 S homeolog): located in, IEA

Identifier: GO:0060077
Parent terms: is a synapse
